ILF3 (interleukin enhancer binding factor 3)
Homo sapiens, TFLink, small-scale evidence

Targets (7):
- ACRV1 (acrosomal vesicle protein 1): inferred by curator [TRRUST]; PMID 17942973, 29087512
- BIRC5 (baculoviral IAP repeat containing 5): chromatin immunoprecipitation assay, inferred by curator [GTRD, TRRUST]; PMID 22442257, 29087512, 27924024
- HLA-DQA1 (major histocompatibility complex, class II, DQ alpha 1): inferred by curator [TRRUST]; PMID 29087512, 7651394
- HLA-DRA (major histocompatibility complex, class II, DR alpha): inferred by curator [TRRUST]; PMID 10079079, 29087512, 7651394
- HLA-DRB1 (major histocompatibility complex, class II, DR beta 1): inferred by curator [TRRUST]; PMID 29087512, 7651394
- IL2 (interleukin 2): inferred by curator [TRRUST]; PMID 18097023, 29087512
- PLAU (plasminogen activator, urokinase): chromatin immunoprecipitation assay, inferred by curator [GTRD, TRRUST]; PMID 22986534, 29087512, 27924024
